Organism: Drosophila melanogaster
Source: Alliance of Genome Resources disease annotations
Evidence codes: IEA electronic annotation

Associated genes (1):
- tsu (tsunagi): implicated via orthology, IEA based on RBM8A (Hsa)

Disease: thrombocytopenia-absent radius syndrome
A chromosomal deletion syndrome that is characterized by absence of the radius bone and platelet deficiency and bilateral absence of the radii with the presence of both thumbs and generally transient thrombocytopenia (less than 50 platelets/nL) and that has material basis in compound heterozygosity for a rare null mutation involving the RBM8A gene on chromosome 1q12 on 1 allele and 1 of 2 low-frequency noncoding single-nucleotide polymorphisms in RBM8A on the other.
Identifier: DOID:14699
Synonyms: absent radii and thrombocytopenia; chromosome 1q21.1 deletion syndrome, 200-Kb; radial aplasia-amegakaryocytic thrombocytopenia; radial aplasia-thrombocytopenia syndrome; TAR; TAR syndrome
Parent terms: is a autosomal recessive disease; is a chromosomal deletion syndrome; is a thrombocytopenia; is a Congenital Upper Extremity Deformities
